GO term: pantothenate kinase activity
Species: Gallus gallus
Database: Gene Ontology annotations
Description: Catalysis of the reaction: ATP + pantothenate = ADP + D-4'-phosphopantothenate.
Identifier: GO:0004594
Parent terms: is a kinase activity; is a phosphotransferase activity, alcohol group as acceptor
Aspect: molecular function
Evidence codes: IBA biological aspect of ancestor; IEA electronic annotation

Genes annotated directly (2):
- PANK2 (pantothenate kinase 2): enables, IEA; IBA
- PANK3 (pantothenate kinase 3): enables, IEA; IBA

Shown not to apply (1):
- PANK4 (pantothenate kinase 4): enables, IBA
